# ATP-dependent protein-DNA complex displacement activity

Organism: Mus musculus
Source: Gene Ontology annotations
Aspect: molecular function
Evidence codes: TAS traceable author statement

An activity that displaces proteins or protein complexes from DNA, sometimes in a 'wire stripping' fashion, driven by ATP hydrolysis.

Genes annotated directly (1):
- Npm2 (nucleophosmin/nucleoplasmin 2): enables, TAS

Identifier: GO:0061995
Parent terms: is a ATP-dependent protein-DNA unloader activity
